Set: PMC3160745__F1
Species: Homo sapiens
Database: Harmonizome dataset PFOCR Pathway Figure Associations 2024
Description: PI-3K/Akt signaling pathway (Pathway Figure Optical Character Recognition, )
Study: PMC3160745
Link: https://pfocr.wikipathways.org/figures/PMC3160745__F1.html
Set type: pathway
Association: protein-pathway associations extracted from figures in published literature
Measurement: association by literature curation

Genes (7):
- BAD (BCL2 associated agonist of cell death)
- GSK3B (glycogen synthase kinase 3 beta)
- IRS1 (insulin receptor substrate 1)
- MDM2 (MDM2 proto-oncogene)
- MTOR (mechanistic target of rapamycin kinase)
- PDK1 (pyruvate dehydrogenase kinase 1)
- PTEN (phosphatase and tensin homolog)
